fructose biosynthetic process
Macaca mulatta, Gene Ontology annotations

The chemical reactions and pathways resulting in the formation of fructose, the ketohexose arabino-2-hexulose.

Identifier: GO:0046370
Synonyms: fructose anabolism; fructose biosynthesis; fructose formation; fructose synthesis
Parent terms: is a fructose metabolic process; is a hexose biosynthetic process
Aspect: biological process
Evidence codes: IBA biological aspect of ancestor; IEA electronic annotation

Genes annotated directly (2):
- SORD (sorbitol dehydrogenase): involved in, IBA; IEA
- AKR1B1 (aldo-keto reductase family 1 member B): involved in, IEA
